GO term: lipopolysaccharide-mediated signaling pathway
Species: Bos taurus
Database: Gene Ontology annotations
Description: The series of molecular signals initiated by the binding of a lipopolysaccharide (LPS) to a receptor on the surface of a target cell, and ending with the regulation of a downstream cellular process, e.g. transcription. Lipopolysaccharides are major components of the outer membrane of Gram-negative bacteria, making them prime targets for recognition by the immune system.
Identifier: GO:0031663
Synonyms: lipopolysaccharide-mediated signalling pathway; LPS-mediated signaling pathway
Parent terms: is a cell surface receptor signaling pathway; part of cellular response to lipopolysaccharide
Aspect: biological process
Evidence codes: IBA biological aspect of ancestor; IEA electronic annotation; ISS sequence or structural similarity

Genes annotated directly (3):
- LBP (lipopolysaccharide binding protein): involved in, IBA; IEA
- IRAK1 (interleukin 1 receptor associated kinase 1): involved in, IEA; IBA
- LY96 (lymphocyte antigen 96): involved in, IEA; ISS

Genes annotated directly: involved in, IEA (11):
TLR6, JAK2, GSK3B, IRAK3, PTAFR, CD180, MTDH, PLCG2, CD6, SCARB1, TLR4

Genes annotated directly: involved in, IBA (5):
- TRAF6 (TNF receptor associated factor 6)
- IRAK4 (interleukin 1 receptor associated kinase 4)
- BPI (bactericidal permeability increasing protein)
- LOC514978 (lipopolysaccharide-binding protein)
- IRAK2 (interleukin 1 receptor associated kinase 2)
